Structure: Peyer's patch germinal center
Species: Mus musculus
Database: Alliance of Genome Resources curated wild-type expression
Identifier: EMAPA:35684
Parent terms: part of Peyer's patch
Aspect: anatomical structure

Genes expressed here (2):
- Parp1 (poly (ADP-ribose) polymerase family, member 1): (TS28, RNA in situ) PMID:18069692
- Rgs13 (regulator of G-protein signaling 13): (TS28, RNA in situ) PMID:12193720
